Organism: Danio rerio
Source: FishEnrichr library GO Biological Process 2018
Set type: genes annotated to a Gene Ontology biological process

Genes (18):
dcc, dctn1a, en1b, fgf19, fgf3, fgf8a, foxn4, gdf6a, isl1a, isl2a, lhx9, mib1, ntn1a, shha, shhb, smo, tbx2b, zc4h2

Set: neuron fate commitment (GO:0048663)
